Kinase: PKN3 (protein kinase N3)
Organism: Homo sapiens
Source: KEA3, prePPI library
Content: binding partners predicted by PrePPI

Interacting proteins (441):
RAC1, NTRK1, SGK1, SRPK2, ULK1, CPNE9, HSPA4, CCNB1, PRKAA2, PSKH2, RPS6KL1, DAPK1, STK4, PTGER3, MAPK1, PHKG1, MAP3K14, CDKL4, DCLK2, CSNK1G1, MAPK14, SRC, LIMK2, MAPK10, PIM3,
SNRK, CDK4, GRK2, CATSPER3, LMTK3, RAF1, PRKCI, MATK, AKT3, PAK5, PRKAR2A, EGFR, NRK, PRKD1, ANKK1, LCK, RPS6KB2, MAP3K3, IRAK4, NCK2, BRSK2, SYK, MAP4K2, HDAC1, IL4,
SKA1, MAK, KALRN, MAP3K19, HSP90AB1, PLCG1, CAMKV, PRKG2, APP, TGFBR2, GRK4, PRKACG, VRK1, EIF2AK1, MAPK9, PKMYT1, MAPK15, RIPK3, HSP90AA1, PNCK, VSIG4, TUBB4B, PRKG1, EPHB2, TEC,
TRIM28, MAP3K1, TESK1, CSNK1A1, TSSK6, PAK4, STK32A, PRKD2, MAST4, MAP3K11, HDAC6, ILK, PLK3, WNK3, DIPK1B, GRK7, RPS6KA3, MAP2K5, PKDCC, PTK7, AAK1, CSNK1G3, PAK3, LIF, RHOA,
TRIB1, MINK1, MARK3, EPO, CSNK1E, CDK9, ULK2, HNRNPD, VARS1, ABL2, PSKH1, EPHA10, RPS6KB1, PRKCG, SCYL2, BMPR2, CUL3, PRKACA, TRIB3, IL6, NRBP1, PLD1, TLK2, DCLK3, CSNK1A1L,
CDC42BPG, AURKB, CDC42BPA, STRN3, MAP2K1, MAP3K15, SPEG, MASTL, DND1, PPIA, TTK, PRAG1, APOA4, HECW2, PPP2CA, MAP3K5, TLK1, CAMK2A, PRKCA, MAP4K1, DYRK1B, EEF1A2, ACVR1B, MAP4K4, PDPK2P,
ACTN2, SIK3, MAP3K7, CCNF, ITGB3BP, PRKD3, ATP5PD, PLK1, PRKCZ, LYN, MAP3K20, STK11, STK25, SGK3, MAP4K3, MLKL, RIPK1, PAK1, PLK4, NF2, NEK6, RPS6KA2, GSK3A, OXSR1, NUAK2,
CDK10, PPP2CB, MYLK3, PKN2, NLK, NEK7, PPP2R1A, MAPK8, DYRK3, CHUK, DAPK3, IRAK1, PTK6, MUSK, YWHAB, TRIM29, PKN1, TRAF2, NUAK1, MAP2K3, MAPK11, LTK, MYLK4, PTEN, CCND1,
NEK2, TSSK3, YWHAE, DAPK2, BRSK1, ROCK1, PIM1, MAST2, BMX, MELK, PXN, MAST3, AKT1, CDK7, PRKACB, MAP3K10, TAOK2, MST1R, HNRNPH2, CSNK1D, EPHA5, HSPA8, TYK2, PAK6, NEK10,
COX4I1, CFAP97, STK3, TUBA1C, HUNK, NCK1, MAP3K21, CDKL2, CSNK2A1, EP300, GRK5, CLK2, ARAF, HIPK4, SFN, RAB26, CAMK1D, RIPK2, CLK1, MAPKAPK5, CAMK2D, MOS, EFNB2, MAPK12, TAOK3,
HNRNPU, EPHA6, PRKY, CAMK1, RPS6KC1, ESR1, LIMK1, DHX40, PAK2, RIOK3, YWHAG, PLA2G4D, EEF2K, MKNK1, CDK18, MAPK6, SRPK1, SCYL1, CDK1, NEK9, MAP3K13, TGFBR1, NEK8, HIPK1, BMPR1B,
PKN3, NEK3, MAPK3, NEK4, SIK1, BRAF, MAP3K12, RABL6, MYLK, CAMKK1, YWHAQ, LATS1, CDK2, CCNT1, GRK1, AKT2, SKAP1, STK24, PRKCH, CASK, CLK4, UBC, PRKCB, FN1, TRIB2,
SCYL3, PIK3R4, FYN, STAT3, ALK, MAP4K5, CNTF, MAPK7, CDK5R1, NEK5, SPTBN1, PRKAA1, FGFR2, ARHGAP10, RPS6KA6, MAP3K8, ARHGAP26, MAPK4, MARK1, STK33, GRK6, FGFR4, SPTAN1, MAFG, STK38L,
CHEK1, HRAS, MXD3, TSSK1B, PDGFRB, ABL1, TNK2, ACVR2B, TUBG1, CSK, NIM1K, YWHAZ, MAP2K6, MAPK13, CAMK2G, PBK, PRKCQ, NEK11, ACVR1C, JAK3, STK32C, STK38, MADD, ROR2, CIT,
PDPK1, ERBB3, AURKA, KIF20A, PHKG2, FES, CILK1, STAT1, NRBP2, MAP2K7, PLK2, MYO3A, LATS2, HIPK3, HIPK2, DCLK1, BTK, CDC42BPB, NPR1, CPSF3, CDK14, OBSCN, CDK5, TSSK2, ACTN1,
BRCA1, KRT9, WNK4, RET, HDAC4, AURKC, CSNK1G2, MAP2K2, RAVER1, MKNK2, CLCF1, DIPK2A, FRK, CCND3, ELAVL1, INSR, MYLK2, SGK2, MAP3K6, LRRK1, WNK2, PRKCE, HSPA5, PRKX, RPS6KA4,
COQ8A, MAP3K2, TNNI3K, KIT, PPP1R16A, IKBKE, CAMKK2, ERN2, BUB1B, NPM1, CAND1, ERBB4, STK32B, STK35, IQCF3, TSSK4, NUDCD3, SRPK3, GRB2, CDK5R2, ULK4, VCP, CLK3, STK40, GSK3B,
PTK2B, IKBKB, RPS6KA5, MAP3K4, PSME3, MARK2, STK36, MARK4, MAST1, RGS9BP, STKLD1, PRKCD, PXK, LMTK1, FGR, RPS6KA1
